Organism: Homo sapiens
Source: miEAA, miRBase Seed family mature

microRNAs (1):
hsa-miR-2053

microRNA set: UGUUAAU
